Organism: Homo sapiens
Source: Probes & Drugs

Targets (8):
- PTPRB (protein tyrosine phosphatase receptor type B): biochemical pActivity 6.3
- PTPN1 (protein tyrosine phosphatase non-receptor type 1): biochemical pActivity 7.08
- PTPRC (protein tyrosine phosphatase receptor type C): biochemical pActivity 5.2
- PTPN12 (protein tyrosine phosphatase non-receptor type 12): biochemical pActivity 5.66
- PTPRA (protein tyrosine phosphatase receptor type A): biochemical pActivity 4.89
- DUSP3 (dual specificity phosphatase 3): biochemical pActivity 4.96
- PTPN6 (protein tyrosine phosphatase non-receptor type 6): biochemical pActivity 5.05
- PTPRF (protein tyrosine phosphatase receptor type F): biochemical pActivity 6.38

Compound: PD086211
